PABIR1 (Homo sapiens): relations recorded in MSigDB transcription factor motif sets

PABIR1 has its expression controlled by CDC5L; CRX; EGR1; EGR4; FOXA1; FOXF2; FOXJ2; FOXL1; HNF1A; HNF4A; HOXA4; LEF1; MECOM; MEIS1; NRF1; PAX6; PITX2; SOX9; TEF.